GO term: detection of oxidative stress
Species: Bos taurus
Database: Gene Ontology annotations
Description: The series of events in which a stimulus indicating oxidative stress is received and converted into a molecular signal.
Identifier: GO:0070994
Parent terms: is a response to oxidative stress
Aspect: biological process
Evidence codes: IEA electronic annotation

Genes annotated directly (1):
- PARK7 (Parkinsonism associated deglycase): involved in, IEA
